Organism: Homo sapiens
Source: DSigDB
Evidence: ChEMBL activity

Targets (2):
- CYP1A2 (cytochrome P450 family 1 subfamily A member 2): AC50 398.11 nM
- CYP2D6 (cytochrome P450 family 2 subfamily D member 6 (gene/pseudogene)): AC50 6309.57 nM; Potency 6309.6 nM

Compound: Oxybuprocaine
